Organism: Homo sapiens
Source: GenCC gene-disease validity submissions

Genes (2):
- NPHP3 (nephrocystin 3): definitive (autosomal recessive, ClinGen) PMID:12872122 PMID:18371931; strong (autosomal recessive, PanelApp Australia) PMID:12872122 PMID:19177160
- ADAMTS9 (ADAM metallopeptidase with thrombospondin type 1 motif 9): strong (autosomal recessive, G2P) PMID:30609407

Disease: nephronophthisis
Identifier: MONDO:0019005
